ZNF878 (zinc finger protein 878)
Homo sapiens, ChEA3, GTEx co-expression library

Content: the 300 genes whose expression follows the factor's most closely across GTEx samples

Co-expressed genes (299):
CD70, SLAMF1, IRF4, MIR155HG, BTLA, CD80, TNFRSF13B, XXYLT1-AS2, CLECL1, MCOLN2, TLR7, CLEC17A, PAX5, EBI3, MIR3142HG, LY75, OAS2, SLAMF7, P2RY10, RUMY4, CD48, EED, FCER2, TNF, ATAD5,
BFSP2, LINC00158, MCM2, CD40, IL21R, TNFSF9, LTA, IKZF3, FAM111B, PIK3CD-AS2, PLEKHG7, SPN, LINC01307, POU2AF1, AICDA, LINC01056, IL23R, STAP1, CD226, CSTF3-DT, RUMY2, IFNA2, TIFA, IFIH1, TNFRSF8,
ZNF724, TNFSF11, BORA, ZCCHC7, NFKBIE, TCL1A, GPR15, LGALS14, PIF1, RAD54B, LINC00996, LINC01694, SCARNA9, RFC3, LINC01749, GLYATL1B, LINC02539, ESCO2, ZNF318, WDFY4, EML2-AS1, IKZF2, TLR10, HELLS, MKI67,
TTF2, LINC01572, NUSAP1, TNFRSF17, SGO1, FBXO5, GCSAM, NEUROG2, BRCA2, TYMS, E2F7, TMPO, HMHB1, PMAIP1, MIR3681HG, RUMY1, HLA-DQA1, LPXN, XRCC2, CENPM, RAD51AP1, PNOC, MND1, BLNK, ALG10,
B3GNT2, MTFR2, TEC, CLNK, POLQ, APELA, STAT1, PPAT, CCR8, RRM2, WDHD1, WDR76, MIR5195, LINC01732, NCAPD2, TMEM277P, WNT10A, PCNA, CCT8, MYBL2, IRF5, ZNF695, MCM3, ITGA4, TRAF1,
DEPDC1B, IRAG2, FCRLA, EDEM1, TMSB4X, SASS6, CLEC2D, APOBEC3H, IFI44L, DENND4A, MAD2L1, SNX25, TMEM131L, ORC1, OAS3, GINS4, RFC4, KCNQ5-IT1, BCAS4, AURKB, CCNI2, PAICS, PI4K2B, DTL, OR2G6,
OGFRP1, EIF2AK2, AP1S3, DNA2, NFKB1, CCR7, SUZ12, PGK1, CCDC26, IL9R, LINC01215, EME1, DLGAP4-AS1, MIR17HG, ENO1, IL4I1, LMNB1, HMSD, SPIB, ALG10B, POP1, EXO1, PLCG2, STIL, EAF2,
ANGPTL6, UBR5, SEPTIN6, SLX4IP, OR2T3, SEMA7A, NUP210, EDRF1-AS1, CENPH, FIRRE, CENPK, TNFRSF13C, OSTN-AS1, FANCB, PCLAF, ENTPD1, VASH2, MASTL, ORC6, RFC5, ZC3H12D, TOPBP1, ZNF850, BUB1, TSPAN33,
KIFC1, SKA1, ANKRD33B, LINC01058, NUP205, PRIM1, HMGB2, LINC01258, ZGRF1, ZNF257, FEN1, SNORA62, NCAPG, UBL7-DT, GPR55, UBE2J1, MCM5, CD79A, RFX3-DT, APOBEC3G, SPC25, ZNF93, APOBEC3F, MOB1A, CDT1,
CENPA, GINS2, ZNF625, SCIMP, GPR174, TEX9, POLD1, ERCC6L, POU2F2, FAM215A, C4orf46, BIRC3, GAPDH, USP18, KIF14, CDK1, ADGRF3, HMX3, CD274, P2RY8, RFX5, PGBD4, RNF4, TLK1, SINHCAF,
BTK, MCM10, ZWINT, CCR6, NPM1, SNHG3, RPA3, MYO1G, C5orf34, CHEK1, HLA-DPB2, SLC16A1-AS1, RAN, MAP4K1, RNU5A-1, MX1, CHRNA5, NEK6, POLE2, OCSTAMP, LACTB2-AS1, PRR11, PGAM1, SLAMF6, RNGTT,
CIP2A, LINC01675, LSM6, GSDME, LINC01684, SMC2, LINC00426, HMMR, HJURP, DLGAP5, TGIF2, ANAPC1, NFKB2, TMEM156, HASPIN, LINC03040, SNRPD1, SIT1, KIF11, APOBEC3C, PPAN, NCAPH, CCNA2, POLA2
